Organism: Homo sapiens
Source: miEAA, miRWalk GO mature

microRNAs (112):
hsa-let-7a-5p, hsa-let-7b, hsa-let-7b-5p, hsa-let-7c-5p, hsa-let-7g-3p, hsa-miR-1-3p, hsa-miR-100-5p, hsa-miR-101-3p, hsa-miR-103a-3p, hsa-mir-106a, hsa-miR-106a-5p, hsa-mir-106b, hsa-miR-106b-5p, hsa-miR-107, hsa-miR-10b-5p, hsa-miR-122-5p, hsa-miR-124-3p, hsa-miR-125b-5p, hsa-miR-126-3p, hsa-miR-128-3p, hsa-miR-129-5p, hsa-miR-1303, hsa-miR-130a-3p, hsa-miR-130b-3p, hsa-miR-132-3p,
hsa-miR-137-3p, hsa-miR-140-5p, hsa-miR-141-3p, hsa-miR-144-3p, hsa-miR-145-5p, hsa-miR-148a-3p, hsa-miR-148b-3p, hsa-miR-149-5p, hsa-miR-155-5p, hsa-miR-16-5p, hsa-miR-17-5p, hsa-miR-181a-5p, hsa-miR-181b-5p, hsa-miR-182-5p, hsa-miR-183-5p, hsa-miR-185-5p, hsa-miR-186-5p, hsa-miR-18a-3p, hsa-miR-18a-5p, hsa-miR-191-5p, hsa-miR-192-5p, hsa-miR-193b-3p, hsa-miR-195-5p, hsa-miR-197-3p, hsa-miR-199a-5p,
hsa-miR-19a-3p, hsa-miR-19b-3p, hsa-miR-203a-3p, hsa-miR-20a-5p, hsa-miR-21-5p, hsa-miR-212-3p, hsa-miR-214-3p, hsa-miR-215-5p, hsa-miR-216a-5p, hsa-miR-217-5p, hsa-miR-218-5p, hsa-miR-22-3p, hsa-miR-221-3p, hsa-miR-222-3p, hsa-miR-223-3p, hsa-miR-23a-3p, hsa-miR-23b-3p, hsa-miR-24-3p, hsa-miR-25-3p, hsa-miR-26a-5p, hsa-miR-26b-5p, hsa-miR-29a-3p, hsa-miR-29b-3p, hsa-miR-29c-3p, hsa-miR-301a-3p,
hsa-miR-30a-3p, hsa-miR-30a-5p, hsa-miR-331-3p, hsa-miR-335-5p, hsa-miR-338-3p, hsa-miR-34a-5p, hsa-miR-34b-3p, hsa-miR-34b-5p, hsa-miR-34c-5p, hsa-miR-374b-5p, hsa-miR-375-3p, hsa-miR-424-5p, hsa-miR-429, hsa-miR-449a, hsa-miR-449b-5p, hsa-miR-484, hsa-miR-488-5p, hsa-miR-494-3p, hsa-miR-519a-3p, hsa-miR-519c-3p, hsa-miR-519d-3p, hsa-miR-522-3p, hsa-miR-532-5p, hsa-miR-615-3p, hsa-miR-628-3p,
hsa-miR-633, hsa-miR-675-5p, hsa-miR-7-5p, hsa-miR-744-5p, hsa-miR-760, hsa-miR-9-5p, hsa-miR-92a-3p, hsa-miR-92b-3p, hsa-miR-93-5p, hsa-miR-940, hsa-miR-98-5p, hsa-miR-99a-5p

microRNA set: GO0050680 negative regulation of epithelial cell proliferation
